# LOUNH91 LUNG

Organism: Homo sapiens
Source: Enrichr library Cancer Cell Line Encyclopedia
Set type: genes highly expressed in a cancer cell line relative to other lines
Resource: https://portals.broadinstitute.org/ccle/home

Genes (90):
- ZFAND2A (zinc finger AN1-type containing 2A)
- FBXO44 (F-box protein 44)
- FBXO2 (F-box protein 2)
- ZFR2 (zinc finger RNA binding protein 2)
- ODAPH (odontogenesis associated phosphoprotein)
- LOC386758
- LOC100128071
- RNF32-DT (RNF32 divergent transcript)
- LOC375196 (uncharacterized LOC375196)
- SPMIP8 (sperm microtubule inner protein 8)
- MAPK11 (mitogen-activated protein kinase 11)
- LIMK1 (LIM domain kinase 1)
- SPDYA (speedy/RINGO cell cycle regulator family member A)
- NPPB (natriuretic peptide B)
- ZNF300P1 (zinc finger protein 300 pseudogene 1)
- SLC16A8 (solute carrier family 16 member 8)
- LOC100130111
- DHRS2 (dehydrogenase/reductase 2)
- IL7R (interleukin 7 receptor)
- LYPD5 (LY6/PLAUR domain containing 5)
- ALDH1L1 (aldehyde dehydrogenase 1 family member L1)
- WDR88 (WD repeat domain 88)
- TAF7L (TATA-box binding protein associated factor 7 like)
- PRR18 (proline rich 18)
- SAMD11 (sterile alpha motif domain containing 11)
- CRACDL (CRACD like)
- BDNF-AS (BDNF antisense RNA)
- ZNF541 (zinc finger protein 541)
- PRR19 (proline rich 19)
- ZNF560 (zinc finger protein 560)
- LOC100506286
- SOX30 (SRY-box transcription factor 30)
- SHC3 (SHC adaptor protein 3)
- PSG4 (pregnancy specific beta-1-glycoprotein 4)
- FBLN2 (fibulin 2)
- FZD9 (frizzled class receptor 9)
- LOC100506791
- NUDT6 (nudix hydrolase 6)
- RASD2 (RASD family member 2)
- LOC100505570
- CCBE1 (collagen and calcium binding EGF domains 1)
- MTSS2 (MTSS I-BAR domain containing 2)
- GPRIN2 (G protein regulated inducer of neurite outgrowth 2)
- ART5 (ADP-ribosyltransferase 5)
- LOC100507466
- NEFH (neurofilament heavy chain)
- MEI1 (meiotic double-stranded break formation protein 1)
- LOC100507433
- POSTN (periostin)
- GBP5 (guanylate binding protein 5)
- TDRD10 (tudor domain containing 10)
- FSTL3 (follistatin like 3)
- KIF17 (kinesin family member 17)
- RABL6 (RAB, member RAS oncogene family like 6)
- STAG3 (STAG3 cohesin complex component)
- GFRA1 (GDNF family receptor alpha 1)
- LTF (lactotransferrin)
- MOV10L1 (Mov10 like RNA helicase 1)
- CBLN1 (cerebellin 1 precursor)
- GRK1 (G protein-coupled receptor kinase 1)
- NKAPL (NFKB activating protein like)
- GCC1 (GRIP and coiled-coil domain containing 1)
- NXPH2 (neurexophilin 2)
- PSTK (phosphoseryl-tRNA kinase)
- KLHL35 (kelch like family member 35)
- IL11 (interleukin 11)
- LINC00320 (long independently transcribed non-coding RNA 320)
- LOC151174
- ABCA17P (ATP binding cassette subfamily A member 17, pseudogene)
- DMRTC2 (DMRT like family C2)
- MEIOB (meiosis specific with OB-fold)
- CCN5 (cellular communication network factor 5)
- PAGE5 (PAGE family member 5)
- ZNF471 (zinc finger protein 471)
- SYT15 (synaptotagmin 15)
- MAP1LC3A (microtubule associated protein 1 light chain 3 alpha)
- NPTX2 (neuronal pentraxin 2)
- DIO2 (iodothyronine deiodinase 2)
- CPA4 (carboxypeptidase A4)
- TCP11 (t-complex 11)
- CNTD1 (cyclin N-terminal domain containing 1)
- ADAMTS16 (ADAM metallopeptidase with thrombospondin type 1 motif 16)
- LOC400680
- ZNF540 (zinc finger protein 540)
- LOC643650
- SHE (Src homology 2 domain containing E)
- PKD1L1-AS1 (PKD1L1 antisense RNA 1)
- C10orf67 (chromosome 10 open reading frame 67)
- ZNF582 (zinc finger protein 582)
- TCAM1P (testicular cell adhesion molecule 1, pseudogene)
